Relations of Homo sapiens NDUFA13 in MSigDB transcription factor motif sets, through Pathway Commons

NDUFA13 has its expression controlled by AHR; E4F1; JUN; LEF1; NF1; NRF1; PAX2; SP1.